Organism: Homo sapiens
Source: Human Protein Atlas

Genes (3777):
ST6GAL1, UBE2G1, DUS4L, APOBEC3C, TRIML1, PPIL3, EPHA10, LTC4S, CPA3, EZH2, ABCC1, PNPLA6, H6PD, GRHPR, TMPRSS7, RNF25, LCMT1, TRIM32, RNF26, GDE1, KEL, CDC42BPA, GYG1, PC, CDK10,
PGS1, KLK7, TECR, GZMA, DDX17, HMGCLL1, PTRHD1, POLI, GMPPB, GSTM2, ABCA4, ZDHHC22, PPM1B, STK16, ASPA, LIPT2, CASP9, USP49, POMGNT2, PEAK1, DDX10, MTMR4, SETD1A, RNF146, HFM1,
PLB1, RNF5, GALNT2, PRSS38, MCCC1, MAN1C1, GNPTAB, NPR2, PIK3CG, APIP, KDM2A, FRK, CHD5, GPX8, RNF112, SPTLC2, MCAT, ERBB2, PTGR3, CYP7B1, DPP3, L2HGDH, PTK2, UBR1, OGDHL,
MUL1, FUT9, PIP4K2C, RBBP6, PPP1CB, PMM2, TRIM69, DOT1L, PPIL2, UFSP1, PSEN2, NSF, PRDM16, ATG4A, ARSG, MAPK13, AHCY, TYMS, ATP10D, CAPN2, CYP2C18, AK2, PSPH, DDX42, ECI2,
USP31, AGBL4, MECOM, GZMH, HERC6, FGR, GSTA1, TNNI3K, CTSL, MARS2, ALDOB, ATP2C1, MANBA, CPXM2, RNF181, CA14, RECQL, UCK2, HACE1, PIK3C2B, UGT2A3, MGLL, GPX6, MARCHF4, PPIAL4E,
PRSS58, ACADSB, RNF4, RPE65, GCK, THOP1, MCM8, RLIM, BRSK1, RAP1B, MPI, B4GALNT1, PIK3CA, DUSP12, SMYD5, PIP4K2A, RFWD3, MMP1, PIP4K2B, BRCA1, SMPD3, SIRT4, PDIK1L, HSD17B1, MCM3,
HACD1, MBTPS2, PDE4D, A3GALT2, FUT6, ACOT11, RAC3, AUH, STKLD1, MPO, SPHK1, ENO2, TMPRSS3, ZDHHC3, ACOT12, KSR2, SRC, AGPAT5, FASN, MT-ND6, CAMKV, LYN, ADPRS, APEX2, GATD1,
ALDH4A1, HYAL1, PGA4, GLDC, USP50, CDK11A, DPH1, RBX1, CELA3A, ABHD4, P3H3, OLAH, JAK1, MGST3, HYAL2, TWNK, PRPS1, B3GNT4, RNF139, THUMPD3, TYW1, UGT2B11, PPIL4, ROS1, RNF14,
ENGASE, GBA1, CA12, KAT2A, KDM5C, PJA1, PRP4K, CYP2A7, SPHK2, EPHB1, BST1, B4GALT2, STYK1, MSRA, SQOR, NIT1, EGLN2, TPSD1, LPCAT2, SULT1E1, NTMT1, ALG10, MOGAT1, INSRR, GADL1,
HTRA4, PRKD1, DHCR7, NCOA1, AKR1B1, NRK, UGT3A2, PARK7, USP17L29, KAT6B, VCPIP1, GXYLT1, NLK, LBR, KLK15, TBXAS1, TTBK1, EHMT1, ADH1A, RNASET2, HOGA1, PNPLA5, LPGAT1, FTCD, PDE12,
DIP2A, CERS6, QTRT1, GANC, B4GALT6, CPPED1, CAPN5, AMY1A, NT5C1A, ADH1B, TYSND1, ILKAP, VPS4A, UBE2Q2, AGMAT, PNP, NEU2, GCAT, TMLHE, AK5, ZDHHC11, MTHFR, GYS2, LYPLAL1, HPGDS,
FGGY, OAS1, SHMT1, PGPEP1, RC3H1, ALKBH3, HAO2, MT-ND3, BARD1, SIRT2, USP13, TOP2B, POLR3B, GPAT3, HK1, MT-ND5, PLD2, PAK3, HSD11B1, AURKC, CDK18, FTSJ1, CA13, LPCAT3, JAK3,
UGT3A1, NTRK3, HSPA8, USP17L17, ALKBH8, ULK2, STK38L, METTL18, TENT5A, PHGDH, CS, CASP14, PTPN7, RAP2C, AGBL3, MIOX, GGT5, IL33R, TMPRSS11D, RASL10B, PTDSS2, ALDOC, AKR1C4, SPPL2C, SELENBP1,
ANPEP, PPIE, SSU72L4, PELI1, RAP2A, MAPK9, CDK5RAP1, MBOAT2, CARS1, KAT7, MACROD1, ITPK1, ME2, GDPGP1, SH3RF2, DUOX2, PTK7, KLKB1, IDE, BIRC3, UGDH, OTUB2, PDK4, MAST4, COPS6,
CFD, PNPLA7, MARCHF9, DHX33, FAAH, USP17L30, RNF115, RNF145, MGST1, USP17L26, HR, NUS1, CPM, TYW3, ESD, RNF126, RAB1B, PLCD3, NOTUM, TRIM39, HMBS, PIK3CD, PSMB8, RPS6KA3, DDX31,
YOD1, CDY1B, HUWE1, BMPR2, GOT1, SCD, DAGLA, PAFAH2, CA1, PIK3C2G, FKBP3, PDPK1, NTHL1, FANCM, PPM1F, UBIAD1, ALG10B, ART3, NEU1, KDM8, UBR3, PARS2, BBOX1, RAB11A, FDFT1,
PNPLA2, OMA1, SPACA5B, IL18RAP, STUB1, COASY, PSTK, PIGK, IARS2, LYPLA2, PRMT5, BMX, DNASE1, NEK6, NUDT2, GSTT2B, CA3, SIRT1, TRMT61B, CYP19A1, PPM1G, SGMS1, NDUFS2, THEM4, GPHN,
RNASEL, NDUFAF7, UBR7, SPPL2A, GRK3, UQCRC2, USP35, TRIM4, GGT7, COLGALT2, FN3K, PLOD2, PAK6, DHDDS, UBR5, DGKZ, APOBEC3B, GFPT2, ADAM10, NANS, SYNJ1, ACSM6, DICER1, TMTC1, PIR,
STK24, ADCY4, SMYD3, RIPK2, COQ8B, PPIAL4D, MT-CO2, B3GALT1, TFR2, SPAST, RNPEPL1, AAK1, GSTO2, RHBDL3, CDKL5, PTPRA, SPACA5, RDH5, EARS2, DCT, VCP, METAP1, FAH, PTPRR, ATP8A2,
CMAS, IDI2, CPVL, PRMT7, CTRB2, EPHA6, ACSS2, ACAT2, PLA2G2D, TENT2, AGXT, PARP2, CYP2C8, CTDNEP1, PMM1, USP3, SND1, UCK1, GSTM3, RAB1A, B3GNT6, UCHL1, SARM1, CRLS1, RDH10,
AZU1, DDX43, ZDHHC20, GART, ZDHHC12, UHMK1, RAG1, ASPNAT, GSTM5, PRSS50, ENOPH1, USP15, PPIAL4A, OPLAH, APOBEC3F, PDE6C, TAMM41, DHX16, TRUB2, PCSK6, DUSP2, TBK1, JMJD7, MDM2, ACSL4,
UGT2A1, ARSL, ULK1, TRIP12, PRKG1, TYR, LAP3, COQ7, ELAC2, GNPDA1, DDX39B, ALDH8A1, TAF1, USP17L15, CTDP1, CLP1, CTH, SMPD4, MAN2B1, LIPG, FKBP11, ROR2, HACD2, DDX18, ATP5F1B,
CDK1, ATXN3L, FGFR2, DDX3Y, ACSS3, DIO1, MARK4, CHSY1, DPP6, GSTA4, MEX3C, NDUFS7, CBR1, EPHA8, RASL11B, TET1, CRELD1, IDO1, PPEF2, GLUL, CFI, YARS1, FES, SEPHS1, EPHB3,
GALNT11, WNK2, OXSR1, GALNT6, CAPN8, USP17L2, PRSS53, KDM4A, SPPL2B, PAPPA, RIGI, ACADM, ELOVL3, GTF3C4, PRKD3, ADCY2, TARS1, AMZ1, MARCHF10, CHSY3, TLK2, GALNT18, PDIA3, CTRL, ADARB1,
BPGM, TNIK, HS3ST1, GALNT9, UBR2, PTEN, PRKD2, PPIP5K1, ATP7B, TST, ACSBG1, ENTPD4, BMPR1A, HECTD1, RAB27B, UGT2B28, GLO1, HDAC5, GLUD1, RIOK1, ATP2B4, LYZL6, MBLAC2, DHX37, MGRN1,
MYLK2, PDE6G, QPCTL, EOGT, PLCE1, GCNT4, NADK, DHX57, PELI3, DDAH1, ARSB, BRSK2, ATP8B3, TMEM129, TRDMT1, LTA4H, EGLN3, FDXR, PCSK5, TRIM2, SRM, PDSS1, B4GALT4, MAPKAPK5, EP300,
B3GALNT1, PTPA, MAP2K7, ACSF2, ATP23, ALG6, SCRN2, FBH1, CDK7, USP12, TNKS2, PLCD1, ACVR1C, UBE2O, PIP5K1C, FKBP1A, TET3, DEGS1, DLST, KDR, CBR4, TENT4A, MPST, ACSM2A, LDHAL6A,
EGLN1, GCNT1, DDX51, RC3H2, AMD1, BDH2, C1S, DPYS, ACSS1, ACR, CHST13, RNF121, PAK2, HP, NTRK2, LYZ, RNF128, ENO4, DDX54, AK3, PSMB3, DDT, TYW5, MINPP1, DUSP26,
NADSYN1, AMPD3, PLK4, RPEL1, PTPN18, ACSBG2, PDE5A, EXTL1, CMA1, JOSD1, CTSO, TTK, MTHFD1L, NEIL1, QRSL1, APOBEC3A, HIPK3, ABCC2, KDM6B, RUVBL1, ST3GAL3, ASRGL1, COX10, MOGS, CAMK1D,
USP45, EIF2AK1, PRSS1, TMPRSS11F, DUSP3, PSMA4, PTPN6, PDE2A, BCO2, CES3, ERCC2, SMYD1, AGBL2, AICDA, CA7, ALDH3B2, RNF13, MMP3, SIK3, KHK, CNDP1, PSKH1, ATP6V1A, ALPL, PAK4,
CORIN, GLYCTK, UGT2B4, ATP11C, POLE, ATXN3, CYP4B1, LTK, DDX53, HPGD, HARS1, AGXT2, PKDCC, BCR, RIDA, CDC25B, DCLK1, PAN2, SOD2, EIF3F, INPP5B, STT3B, PDE4C, ELAC1, TNS2,
METAP2, APTX, PELI2, CASP7, UGT2B7, P4HA1, ADH5, IMPA2, TTN, GPT2, SKIC2, TGM3, CERS2, ST6GALNAC1, ADH1C, MYLK4, UGT1A8, USP37, IMMP2L, GNMT, CPOX, UPF1, DIO3, ALDH2, POLB,
QPCT, RET, NEK2, ENTPD1, HMGCL, PMPCA, CAPN11, SARDH, AMY2A, CEL, PPM1D, FBP1, ELOVL4, TPTE, CKMT1B, PGAP6, USP2, CPZ, GPX3, POLA1, CPQ, HK2, AMDHD2, EPHA3, CDO1,
NT5E, REV3L, CAPN14, ASMTL, CGAS, HTD2, EPRS1, RNF34, PADI1, MKNK1, PON2, DHFR2, PLA2G2E, GANAB, HERC2, PSAT1, TRIB3, NAGPA, IL1RAPL1, FKBP1B, ACY1, CYB5R5, GSTO1, PTP4A1, KLK6,
TRIM11, CYP2F1, DDX49, DHX9, PLA2G2F, MTOR, NME1, NAA50, RNFT1, B3GAT3, DNM3, MARCHF1, PDE7A, HS3ST5, PRCP, PTGES, SEC11C, INSR, PCCA, PDHA1, DDX4, ART1, BMPR1B, RNF41, ACOD1,
PTPN9, SCPEP1, B3GALNT2, MASP1, MAP2K1, CTSZ, LDHD, ADCY10, NME4, PBK, MINDY3, EXT1, IRAK4, NDUFS3, PLA2G4E, CTSC, PPIP5K2, CRYL1, OTULINL, USP16, RNF133, GGCX, TYW2, ITPKA, AOX1,
CLYBL, CASK, SULT1A3, PLCB3, PDE10A, GSTA2, UCHL3, AOAH, PAN3, NME6, TPST1, ATP1A4, HYI, SCRN3, PIF1, ELOVL5, VKORC1, PRKAA1, PPIAL4G, GDA, KMT2D, DUS2, B3GAT1, APOBEC3H, DHX30,
NEK1, SMARCAD1, CSNK1A1L, TDRD12, MIF, MICAL1, DCPS, TDG, YTHDC2, FICD, ACP2, ARSK, FMO1, ERCC6L, TOP1MT, AKT1, SCRN1, MAPK7, VRK1, CYP27B1, FANCL, PKMYT1, TRMT44, TAOK1, MGAT4B,
GALNT16, EPHB4, FUT4, TRIO, DLAT, NRBP2, PLCB1, TALDO1, OAS3, ENTPD5, ACOX1, CHD4, ST6GALNAC4, NAA11, AKT3, ACAA1, DNMT3A, PAPOLA, PKN1, HSD17B4, PCSK9, FNTA, TOP2A, TGDS, ZDHHC13,
PLCB4, CTSH, MSRB1, ATRX, PRPS1L1, MINK1, PTPN13, TYK2, CDK4, SUMF1, TENT5C, DAGLB, DMPK, ABCC3, PRDM6, CBR3, RNF149, EIF2S3, RAB5C, SPTLC1, FUT3, ROCK1, KYNU, GALNT3, HADH,
PCIF1, ABHD5, PCSK4, TMPRSS15, PIP5KL1, MYO3B, PLAAT1, RIPK4, NCOA3, INPP1, ECE1, CHUK, STK39, GLS2, ADPGK, PLA2G10, ALDH1L2, BDH1, PI4KA, PPWD1, USP25, AMPD1, GLS, ATP11A, DBT,
CDS2, CAPN15, FPGT, GALK2, PAFAH1B2, DTWD2, RIT2, AK7, AKT2, ASPH, ALDOA, AK9, LOX, NHLRC1, PKN2, GALNT4, DNM1L, UGT1A10, GBA2, CARM1, UPB1, ADH7, RNF168, MCM3AP, RIMKLB,
ZMPSTE24, TK2, DPH5, GRK6, DHX32, PTP4A3, KDM1B, MMEL1, IRAK3, LONP2, TENT5D, NUDT9, PTPN14, ABCB9, DOLPP1, LSS, PTPRN2, MAP2K4, PRMT2, NMT1, USP36, PCK1, CYP27C1, PHLPP2, MAP3K2,
RNF135, SLC27A5, ABCA1, PDIA5, PTPRS, PON3, PLD3, ACOT1, B3GALT2, STAMBPL1, ITPKB, TESK2, ENOSF1, DTX1, PRKAA2, ACSM4, TRIM31, SUOX, DGKQ, CFB, FOLH1, MKRN2, FIG4, MLYCD, TRIM5,
SRMS, BTK, HUNK, TRHDE, AKR1A1, RARS1, GZMK, DNM2, UBOX5, DUSP22, ZFP91, SMPD2, TSSK4, CDY2A, HERC4, TMPRSS9, DHX34, MAN2A1, TGM7, XPNPEP1, VNN2, ADCK5, PLD1, PLK2, STK26,
MOV10, UGT1A3, PLCZ1, PIN4, AGA, DDX6, PECR, PPIB, SCYL3, GGCT, NAGS, NSD2, SHPRH, ABHD12, ZDHHC7, OTUD6A, ALG9, SQLE, PFAS, TP53I3, NKTR, RAB2A, LIAS, NEDD4, USP17L1,
ANKIB1, CIROP, LOXL3, LRRK2, F12, PAPSS2, RAB7A, GAD1, PDXP, QARS1, USP39, DUSP9, ABHD16A, DUSP18, TLK1, TRAF2, PTPN21, PADI4, PRKG2, PJA2, DUSP8, UBE2S, NUDT4B, LARS1, COPS5,
MAP2K5, PSMA6, UGT1A6, TDRD9, TXNRD1, CYP4A11, MOGAT3, USP18, CAMKK2, HDAC8, PLCB2, DTD1, PRKCE, MTHFD2L, TXNRD3, MAP4K4, GALNT10, NT5C1B, RETSAT, NIT2, RYK, NAPEPLD, DIO2, TRIT1, PNPLA8,
DCLRE1A, DHDH, CMTR2, USP17L27, PCSK2, UBE2E1, CDK11B, HSD3B7, PDHB, IDNK, USP19, GXYLT2, NAGA, RBCK1, ACE2, HAAO, XYLB, KDM4C, PRSS48, DERA, RAD9A, STK11, DPP7, XXYLT1, SMURF2,
TOP3B, CYP2C9, ENPP7, GALK1, GAK, LPCAT4, AGPAT4, ALG12, OTUD6B, USP32, RBP3, PRSS54, EYA2, PNPT1, PEMT, GPD1, TSSK2, DUSP13B, FECH, CDK17, PFKFB4, PPP2CB, LPIN2, PLA2G4B, RPS6KA2,
ST3GAL4, GLB1, GDPD5, CDS1, SOAT2, NMRK1, SEPHS2, ST6GALNAC3, ABCB5, PSMB7, PNMT, RNF157, ZDHHC6, NUDT3, DUS1L, PLA2G4A, TENT4B, PRSS36, NUDT11, DROSHA, ACADL, MDH2, ERBB3, PDF, HSD17B6,
ACHE, HSP90AA1, CDK9, TRAF4, ALDH7A1, ACACA, G6PC1, AOC3, SOAT1, MIPEP, CMTR1, KAT5, TMX3, PTPRE, VKORC1L1, BHMT, UGT2B17, MGAM2, PI4KB, MEP1B, SULT1C2, CAMK2D, PRSS33, AARS1, DHX8,
ACSM1, B3GALT4, PTGR2, USP34, PLPP6, FTH1, PIGL, DPYD, DNPEP, USP44, CYP4Z1, MAST2, ALOX15B, ALAD, RAB11B, PTPRM, CDC25A, AOC2, ACVR2B, CDK15, SSU72L2, ATP2C2, PPIF, DCST1, HDAC10,
GALNT13, SH3RF1, OGT, RNF213, MAPK1, NEDD4L, ALPK2, HAS3, ASAH1, CKB, CBLL1, CHST7, PAPSS1, SLC27A2, USP22, GPCPD1, DUOX1, GSTP1, SENP6, MT-CO1, TGM5, ZDHHC11B, TMPRSS12, KMT2C, HDAC6,
ACYP2, CDY1, DDR2, ADA, EPHA2, PLA2G1B, DDX19A, AASS, ATP12A, ACMSD, PRUNE1, CHST11, CSNK1A1, SUV39H1, ACP3, MMP9, SBK2, KMT5A, EPHA5, PLPP4, GALNT12, LMTK2, SARS2, IMMP1L, FKBP4,
CHST3, TREH, CSNK2A2, CAPN9, SLK, PEX10, MKRN1, TOP1, NEK4, MTPAP, TNFAIP3, NRDC, CYP17A1, NMT2, UBE2E2, KYAT3, CA6, RGN, NEK9, TESK1, PTK2B, RNLS, RNF2, RPS6KA1, CERS5,
NMNAT2, PLCG2, CELA2B, OGDH, METTL16, UBE2U, D2HGDH, GNE, GALNT1, KRAS, PTPRF, CPT1B, MYLIP, MTR, SETD5, MTMR1, STK25, DUSP7, PTS, SSU72L5, ABCB1, CYB5R3, ATP2A3, RECQL5, HDDC2,
ICMT, KDM4D, HSD17B7, P4HA2, GUSB, GALE, BAAT, TET2, TRAF6, SENP5, SPR, KDM4F, PNLDC1, NAPSA, MANEA, CHKA, PRMT1, EIF2AK2, DDX60, ITPKC, DPEP1, DBH, KDM1A, C2, POLN,
SIK1, DPH6, ISYNA1, MAPK11, NTAQ1, APOBEC3D, MKNK2, DDX20, DGKE, IP6K1, DCLK3, NEK7, ALKBH5, ST3GAL2, TRIM48, PTGS2, CERS4, PTPN22, RNF125, NEK8, PARN, CHD9, TYW1B, HAGH, FH,
SYNJ2, CTSK, RPS6KC1, DDAH2, UQCRFS1, PGK2, BACE1, HARS2, POLD1, TMPRSS6, HDAC1, MAN1A1, HS3ST3A1, NAAA, HERC3, CAMK1, DGKB, PTPRB, OXCT1, APRT, SDSL, AASDHPPT, CPS1, MAN1B1, PGM3,
NEURL1, PRKCI, IL1RAPL2, USP33, EIF4A3, PSMA5, MCM4, ADPRH, SCP2, PPP3CA, DDX23, KARS1, PTGS1, USP17L25, LONP1, TRIB2, ADAMTS13, GSR, MEP1A, KDM3A, B4GALT7, OBI1, KDM6A, ALPK1, DIMT1,
GPX7, KAT8, PGP, RAB10, NDST2, VARS2, FMO5, RAP1A, PINK1, MAT1A, TSSK6, OTUD1, LNX1, HELQ, ADCY8, DHODH, ASNS, SIRT3, CPA5, GGH, ABCG2, SMOX, FGFR1, ILK, POMT1,
RMND5A, CLK2, CHEK2, GAA, PRSS35, C1GALT1, ZNRF4, FNTB, GAD2, SULT1A4, POMT2, ENPP6, DUSP10, PRSS56, TRAF3IP2, HSD17B8, ASL, MAPK3, IRAK1, ACVR1, OPA1, TH, CAMK2B, MERTK, FAR1,
ATP10A, MAP3K11, RNF8, AGO3, PIP4P1, PRKCZ, CREBBP, ATP4A, MAPK8, USP40, UBE3D, CHST1, PRAG1, MAST1, RNGTT, CYP3A5, ZDHHC5, OGG1, CPXM1, USP38, ALAS2, IFIH1, ALOXE3, USP17L10, DGKG,
SIAH1, PTPRH, ACOT13, OVCH1, CTDSP2, DUSP1, RCHY1, MMP28, PTPRC, RMND5B, TTBK2, MARCHF3, ADCK2, SMPD1, SRD5A3, USP20, ECEL1, POLM, ACACB, ETFDH, TXK, ARL8B, TPSG1, DGLUCY, PTGDS,
MBOAT1, STK38, PUS10, CHST12, SARS1, CHAT, PUDP, SAT1, RPIA, TM7SF2, DDX56, RAD1, IL4I1, CSNK1G1, PANK3, UGCG, LRAT, HIBCH, AOPEP, UBE2D2, MMP17, PTPN12, MCCC2, MRAS, UROS,
LPCAT1, GARS1, NPL, HCK, ADCY1, RNASEH1, OTUD7A, MAPK12, CHD2, NEU4, MAN1A2, NAT8, SETD1B, DUSP15, HPSE, GNPDA2, TRAIP, PTP4A2, TNK1, BTD, PIM1, CFLAR, B3GNT5, KMT5C, LCAT,
EPHB2, SDR16C5, ARG1, LOXL2, MGST2, PRTN3, PANK1, PYGL, GYS1, ALDH1L1, EIF2S3B, ALDH5A1, USP17L22, CH25H, PDE1C, UBE2J1, USP28, COQ3, RAP2B, AKR1C2, FKBP1C, PRODH, ACOX3, NAA30, LATS2,
CASP1, MARCHF6, CAMKK1, MAPK15, EGFR, PAM, SEC11A, PKLR, STK10, GALNT5, LCK, ATP7A, KAT2B, OGA, BCKDK, DDX41, PFKFB2, XYLT1, PSMB4, RNASE1, PRSS55, PRKACG, SPAM1, WWP2, ZDHHC17,
PCYT1A, PGD, RUVBL2, OAS2, DNTT, CANT1, HGF, WNK3, ZDHHC24, HKDC1, CYP24A1, PIN1, BLVRA, CYP27A1, MINDY4, HTRA2, OSGEP, DAO, IL1R1, USP46, HS3ST2, NAALADL1, UQCRC1, F11, SMYD2,
ERCC3, MCM2, NXN, INPP4B, CYP4F3, PGLYRP2, TRIM33, QSOX1, UGT2B10, MMP8, CA5A, ATP8A1, ALK, RECQL4, DCTPP1, GALNT14, MTMR2, GFPT1, UBR4, LRSAM1, SETDB2, BPNT2, NDUFS1, MAPK14, PSKH2,
HIF1AN, CEMIP2, HSD17B11, GOT2, PAPOLG, ART5, SETD3, PSMB6, TPH2, CDKL3, ARG2, EPM2A, HMGCR, CHD1, ZDHHC21, PADI3, KLK9, VRK3, RALB, CSNK2A1, PDE6H, CTSG, TOPORS, RAC1, AADAC,
NUDT5, PCYT1B, PPID, EDEM3, LTN1, USP9Y, AGO2, MAP3K10, IDH1, PDK1, MAP3K8, UBE3A, CYP11B2, FCSK, ACSM3, PDHA2, CYP21A2, CPN1, TKTL1, LIPC, CTDSPL, FUCA2, P3H2, GK2, AKR7A2,
CHAC1, CDK16, BRCC3, ALG1, TGM4, OTUB1, ABHD17B, MAP3K7, UBE2A, ALPK3, DPAGT1, DUSP23, ETNK2, DCXR, TMPRSS11B, RNF19B, L3HYPDH, CBL, SRPK2, CHPT1, RHBDL1, IL1RAP, USP17L7, CHDH, PIPOX,
RTCA, TKTL2, UGT1A5, HAO1, KL, FUT1, PLA2G3, DAPK2, MMP12, PDIA2, MRPL58, TPTE2, AGPAT3, ST8SIA1, PSMD14, MATK, STK40, SSH2, EPHA4, PTPN3, PLK3, POLQ, RNF166, TDO2, TRMT10C,
MAP3K3, AGTPBP1, HDC, LDHB, PPCDC, PIK3R4, B3GAT2, CASP4, PLA2G4C, CYB5R1, IGHMBP2, ATIC, CHPF2, CLK1, G6PD, ENTPD6, ZSWIM2, MTREX, UHRF1, PPIA, DDX47, RNF183, DTWD1, ZDHHC15, USP17L12,
METTL3, COQ8A, NUDT1, PTGR1, ATP2A2, RNF144A, GCH1, AMT, HK3, DCLRE1B, CYP4F8, ABAT, VNN1, KDM7A, CHFR, ATP9B, B4GALT5, GSTM1, MTHFS, CFTR, MGAT2, FBP2, CTSF, NAGK, PDK2,
MMACHC, LIPE, PSEN1, TRIM17, JAK2, SH3RF3, F13A1, PPP5C, HYKK, UBE2W, MCM7, HECW2, SUPV3L1, UBE2G2, AK6, CHST15, SHPK, GRK5, DECR1, COQ5, TUT4, CBLC, DDX25, DPP4, USP17L4,
UBE2Q1, MSRB3, SELENOT, GRK1, RTCB, SPO11, PRKACA, ETNK1, SUCLG2, ABCC6, ALOX5, TMT1B, FMO4, CHD8, RIOX1, TGM6, TRIB1, TRIM50, HENMT1, RNASE2, MTHFD1, CARS2, PRSS37, MMP14, CSK,
EZH1, CYP4F12, XIAP, WARS1, POLR2B, USPL1, MAOA, CPT1C, MTHFD2, PPA1, DUSP21, TKFC, AMPD2, MAP3K9, HEXB, PAMR1, PAK1, ADSS2, PLCH2, F10, NOCT, PRXL2B, CNP, WEE1, MMP19,
HDAC7, CYC1, TMEM86B, ADAM17, CTPS1, CERK, CDC42BPG, TRPM6, AFG3L2, TPSAB1, RNF180, PTPRG, CDC14A, RAB4B, GPAT2, PASK, PRDX2, DARS1, EHHADH, DDX50, DDX46, MMP16, PA2G4, RNASEH2A, GRK7,
PLA2G4F, PREPL, FKBP14, PRSS3, GSTZ1, ALG11, REN, DESI2, PHYKPL, PSMD7, TMPRSS13, GCDH, CIT, CELA3B, MPG, GPX4, PTPRT, UPP1, PNCK, SIAH2, AXL, UBE2K, CPB1, CYB561A3, ENTPD3,
USP17L24, TRIM27, CPB2, NAV2, LACTB, QSOX2, LYZL1, NTMT2, TXNDC5, RHBDD2, SYK, GLYATL2, PDIA6, CDK2, AANAT, CASP3, PAOX, HLCS, HLTF, KDM5A, GUCY1A2, PLPP2, TRPT1, GPI, NAPRT,
TREX1, CERS3, HRAS, RIT1, MIB2, ACO1, E4F1, FER, BCHE, UBE2E3, HDAC4, SGK3, ACP5, MMP21, PAPOLB, CDC25C, UBA3, MT-ND1, PTGIS, USP17L19, DDX39A, STT3A, MCM9, NUDT10, FN3KRP,
MAN2B2, SPTLC3, ABCA7, TRIML2, HSPA5, THTPA, GBE1, NT5C3B, ELANE, GCNT3, SEPSECS, TRIM41, PRSS23, ABHD2, SCLY, HSD3B1, RIOK2, MVD, ZRANB1, BUB1, DHX40, CTRB1, NAALADL2, GNPAT, CTSS,
KLK13, EIF5B, ACADS, USP17L5, MAPK4, ARSA, PAICS, EYA1, ZNRF3, PPOX, YRDC, ALOX12, ALKBH4, GPX1, PRMT6, MMP23B, POLL, RAB8A, CD38, TRIM59, AGL, CHPF, DUSP19, PMPCB, KLK14,
BLVRB, MINDY2, CYP2J2, TRIM38, SPPL3, RNF6, NEIL2, PFKL, LRTOMT, KALRN, MAEA, MIB1, PDP1, PPP4C, CYP8B1, MMP27, ABCA12, HGSNAT, VARS1, PRKDC, CYBRD1, HACD3, CPA6, POFUT1, ALG8,
PRKCH, RPAP2, BLMH, RRM2, ALDH9A1, SULT1A2, NDST1, TRIM71, ALG13, CA2, FGFR3, EYA4, ADK, TTC3, RENBP, GPD1L, ISG20, B4GALT1, HECTD3, TRIM9, POLR1A, DDX19B, CEMIP, GGACT, SLC27A4,
GSK3B, CDIPT, LDHAL6B, IDS, ZDHHC23, TRIM34, GALNTL6, PTPRK, DDX5, BCO1, CHST14, LIPF, GALNT7, CAD, PPIAL4H, RNF19A, ZDHHC19, PRDX3, CAPN3, RNF182, NGLY1, DPH7, KDM3B, CSNK1E, DDX60L,
SOD3, ARAF, ADAMTS2, INPP5D, PNLIP, OCRL, FUT5, DDX24, CISD1, AARS2, GALNT15, GLA, AKR1B15, COLGALT1, POGLUT1, NEURL1B, IRF2BP1, CYB561D2, PLA2G6, PLK5, ARF1, TRMT61A, MICAL3, MOCOS, ENTPD8,
FPGS, MFNG, AGPAT1, ABCC4, CDC42BPB, NOSIP, PGA5, KLK1, GLYATL3, EPHX1, APOBEC2, KLK3, CPO, NAA20, NAXD, AKR1E2, PDE3B, TAP2, HACL1, SULT1A1, PYCR2, QDPR, LDHC, PRSS2, FLT4,
LPIN1, LYPLA1, FHIT, KDM5B, MGAM, MAP4K2, CERS1, MAP3K12, CAPN13, ZUP1, HPD, PNPO, FKBP7, PLK1, EHMT2, CES2, ADA2, DGKA, ECI1, EIF4A1, ITPA, DCP1B, MGMT, COMT, OXCT2,
ADAT2, CDK19, PRDX1, YARS2, CPA4, GNS, NSMCE1, PTPRU, SPG7, CAMK1G, CHEK1, CNOT8, MTMR6, RNF103, PLPP1, GUCY1A1, PSMA8, PADI2, LPO, MASP2, MPND, KATNA1, MAP3K5, PLA2G5, FAR2,
ELOVL6, GUCY2F, CTSV, ADPRM, AFG2B, PAPPA2, RNF144B, NOS3, HSD3B2, NFS1, CA5B, ENPP3, HIPK4, OAT, ACSL3, HEXA, ATP9A, CPA2, PPP1CA, ZDHHC14, UGT1A9, ERMP1, PAH, DHFR, CDKL4,
ITCH, SSU72L1, NAXE, PNPLA4, PFKM, MSRB2, SETD7, ACE, ACLY, ME3, TMPRSS11E, PRDM2, TP53RK, HMOX2, MGAT1, SCYL1, EXT2, RASL12, MMP15, ARSF, CSF1R, BAZ1B, ULK4, TNKS, ETHE1,
ACP7, INPP4A, WWP1, DHRS3, RNMT, RHBDF2, NOS1, PTPRO, CYP2R1, AADAT, NME3, TRIM16, PREP, MBTPS1, RNF138, TRPM7, NUDT16, PPP3CB, MARCHF2, DMGDH, WEE2, KLK2, PNKP, NUDT4, APEX1,
EEF1AKMT4-ECE2, PIK3C2A, NME2, PSMA1, SENP7, ADCY7, GLUD2, PLA2G4D, USP30, PPME1, TXNDC12, TUT7, F2, MRI1, CDA, ATP8B2, TINAG, HSD17B2, TRIM47, POR, PDE6B, PHF8, PGAM2, CPE, TRIM52,
SUCLG1, TMPRSS5, HDAC11, MTRR, AK1, UBE4B, PCYT2, USP21, TRIM68, RERG, PDXK, CDY2B, RPS3, AKR1C3, SENP8, TRMT10B, LIMK1, GOT1L1, HSD17B12, RHOA, AWAT1, TENT5B, RHBDD1, ACSF3, PEDS1,
UBA6, DUSP14, WRN, USP24, TPP2, OTULIN, TGFBR1, PDE6A, TPST2, FKBP9, ATG4C, SCYL2, BRAP, RTEL1, ATP2A1, MST1R, PAFAH1B3, GK, CYP4V2, GFUS, KCMF1, DHRS4, TBCK, ADCY9, GPAM,
RASL10A, FADS1, MAP2K3, STK33, PDGFRB, PIP5K1B, RARS2, KMT5B, LIG3, METTL23, IDH3A, KMT2A, NEK5, ADGB, HGD, FDPS, PYCR3, LGMN, AURKB, USP7, PCMT1, UBE3B, PCSK1, NLN, GLCE,
KLK11, RAB2B, DUT, IKBKE, RNF185, UGT2A2, PPP2CA, FURIN, DYRK3, PSMB11, PPT1, GALNT17, MLKL, AREL1, PIP5K1A, PM20D1, UHRF2, MET, SUCLA2, PLPP5, ZDHHC9, PGK1, PPM1N, B4GALNT4, HS3ST3B1,
ALDH1A1, ENPP2, BMP2K, SENP3, HSPD1, SETMAR, SUPT16H, UGT1A4, CTSD, ABHD10, PPM1E, KYAT1, UBE2H, IPMK, STRADA, PPP1R11, AACS, MMP26, EXTL2, PSMA3, ADSS1, EIF2AK4, PRKCG, B4GALNT3, HAT1,
PPM1L, PCK2, CPT1A, GGT6, RFNG, SELENOI, TKT, IDUA, RAB5A, EPHX3, UBE2Z, PRDX4, GALC, PDE9A, DDHD1, TRMT2A, TIE1, ALDH18A1, GPX5, RNF43, CBLL2, CDK5, METTL4, MTAP, GMPR,
TRIM23, DGKH, PYGM, TRMU, MCM6, FLT3, GK5, HMOX1, UBE4A, ATAT1, CDC34, PGM2L1, CNOT7, LCLAT1, PGA3, NANP, PLA2G7, VASH2, ATP13A3, STK35, FKBP8, CTSE, MT-ND4, FUCA1, VPS4B,
ACAA2, ACOT4, PCSK7, APEH, XPNPEP3, F7, INPPL1, MARK1, NPEPPS, PTPN23, USP27X, MAPKAPK3, TMTC2, AFMID, DDX55, PHKG1, TGFBR2, ACSM2B, PUS1, SYVN1, PHOSPHO1, MAPK6, ATP2B1, NEURL3, ALPP,
ST6GAL2, TRIM13, SSU72L6, DTX3L, RPS6KA6, ALG2, DNA2, AGK, PRODH2, DGKD, ENPP1, DPM1, DCLK2, LCT, MAOB, RFK, DAPK1, CYP3A43, EIF4A2, SNRK, LPL, FYN, LNPEP, PPM1J, B3GALT6,
PARL, AGBL5, PCBD1, POLG, PPEF1, EIF2AK3, OTUD5, POLR1B, DCP1A, TRIM35, TSEN2, USP47, KDM2B, DHRS7C, MDP1, SENP1, STK31, CYP4F2, TPMT, TRMT13, VASH1, AMY1C, ZDHHC8, KDM4B, SORD,
KLK10, SNRNP200, ZNRF1, DYRK1A, HS3ST6, MOV10L1, PRSS8, SSH3, NUDT13, USP17L13, NDUFV2, GAL3ST1, CSNK1G3, ELOVL7, ZDHHC4, HMGCS1, DUSP5, UBE2T, PKM, ABHD17C, NEIL3, HABP2, NADK2, HYAL3, GDPD2,
ACSL1, MGAT3, USP42, RDH11, ADI1, ABCB4, CYP1A2, NEK3, RALA, ABL1, TRIM62, LHPP, ART4, DUSP16, PARG, MYCBP2, CPD, PLA2G2A, UBE2F, GATM, G3BP1, ZDHHC16, HECTD2, PLOD3, CYP4A22,
B3GNT2, PLA2G12A, PDZRN3, TERT, CDK3, UGT2B15, NPEPL1, RAD54L, NARS2, ECE2, MAPK10, ACSL6, ADAT1, SBK1, MOCS3, RNF20, GPT, IL36R, B3GNT3, TPP1, MARCHF5, SULT2A1, SGK1, DEGS2, SLC27A1,
NUDT18, MOS, TREX2, CYP3A7, CASP8, PPIAL4F, CTSA, TRIM8, SACM1L, ASS1, NMRK2, INPP5A, USP26, NTPCR, SRPK3, PHLPP1, KIT, SIK2, DTYMK, LIG4, MAP3K19, FGFR4, UBA1, FKBP2, HDAC3,
ADCY6, HECW1, MKRN3, PLAAT3, SULT1C4, RABGGTB, SSU72, PTRH2, OSGEPL1, USP9X, MTM1, BHMT2, HEMK1, TRMT10A, MCEE, RDH8, AEBP1, GUCY2C, PRORP, USP8, GAPDH, GSS, DNMT3B, TXNRD2, SUGCT,
UROC1, PPA2, ARIH1, ENO3, PEPD, RNF187, SRR, PMVK, MMUT, PPTC7, HAS2, MAP3K20, UGT1A1, POMK, CYP2U1, LMLN, MMP11, HAS1, CLK4, TPH1, CIITA, GSTT4, DUSP4, PPIH, HGFAC,
ABHD3, PGAM5, PDE3A, PRIM1, UBE2R2, UGP2, PDGFRA, CDK14, TRMT5, TRIM28, DLD, DDX21, GSTA3, PLCH1, METAP1D, ATP1A2, DECR2, RPS6KB1, GMPS, DYRK2, SCD5, WNK4, PTPRZ1, PFKP, DARS2,
CPA1, QPRT, EPHA1, RXYLT1, PI4K2B, STK32B, MAP2K2, GUCY2D, ECHDC1, HSD17B14, DDR1, NAT1, FLT1, RAD54L2, ROCK2, ALKBH2, UTY, COQ2, TRIM7, IMPA1, RPS6KA5, ECHS1, BCAT2, GAPDHS, TK1,
PSMB2, MSMO1, SGPL1, MAP4K5, ACP6, KLK5, MMP25, HADHA, UBASH3B, DNM1, CPT2, HIPK1, CYP4F11, TAP1, ASPG, ELOVL1, NAMPT, NEK11, TTL, UAP1, SUV39H2, RCE1, IVD, CYP2C19, TRNT1,
DTX2, USP17L21, ADH4, DHRS11, ZNRF2, IDI1, FMO3, GCNT2, SRXN1, WNK1, SBK3, PRSS22, GRK4, ZDHHC2, DGAT1, ENO1, JADE2, MAP3K14, PPIL1, PTPN5, CEPT1, CYP3A4, PDE8B, NQO2, NAGLU,
MUTYH, PRSS16, MGAT5B, PRKN, PSMA7, LVRN, NUDT22, IARS1, TAT, ACOT8, MOCS2, CDK8, CYLD, PTPN2, GUK1, MYLK, UBE2J2, APOBEC3G, UXS1, FARS2, CAPN6, ALDH3A2, UBLCP1, CSNK1D, UBE2L3,
TRAF7, ARF6, CYP39A1, LPA, TMPRSS4, PHOSPHO2, FAM20C, MGAT4C, CTSB, CTRC, POLH, MARS1, MMP2, RING1, AWAT2, LIG1, STRADB, HTRA3, DCK, CHAC2, THG1L, MAP3K1, DDO, BACE2, XPNPEP2,
NUDT15, NAA10, AK8, ADAR, RAB6B, GALNT8, KLK8, RIPK1, PLAAT2, MATCAP1, ACSM5, MT-ND4L, STK17A, METTL1, PLA1A, SULT6B1, BCKDHB, RPE, CDKAL1, RAD18, TMPRSS11A, MOK, PRKCA, PNPLA1, FTMT,
PDK3, PSMA2, MAK, THEM5, IGF1R, AGMO, PLD4, LYZL2, RAF1, CDK20, STEAP4, AFG2A, TFRC, CTSW, PCCB, CYP7A1, HTRA1, ZAP70, MMP10, CDK12, RAB4A, OTUD7B, APOBEC1, DZIP3, SLC27A3,
AMY1B, NDUFS8, PSMB1, PDE4A, ACADVL, CHD3, ST6GALNAC2, CKM, RIOK3, KMO, ERAS, UCHL5, RIMKLA, PRPF19, ATP1A1, AGBL1, USP17L18, PON1, FADS2, PTK6, DHX35, GPLD1, GZMB, PTGES2, DAPK3,
PANK2, INPP5F, GFER, DHX29, HERC1, CASD1, HADHB, PPP6C, ADCY5, YES1, PPP1CC, RRM1, PTDSS1, CYP11A1, CASP10, PPAT, SIAE, DHCR24, RNF167, PTPMT1, PRKCB, USP54, PYCR1, OBSCN, SRPK1,
F9, ETNPPL, NCEH1, TPK1, PLA2G15, PHEX, AMACR, BIRC7, UGT8, CLK3, ACER2, POLK, MAP3K6, DGKK, TAOK3, HEXD, ERBB4, NNMT, NT5C3A, KLK4, ADSL, RNF31, USP5, SMURF1, TRUB1,
RABGGTA, UPP2, CRYZ, ASH1L, ATM, FUT8, BAP1, PPIAL4C, CSGALNACT2, DSTYK, BCKDHA, LMTK1, AHCYL2, SC5D, GLYATL1, PRSS57, P3H1, ADO, AMFR, MMP20, RIPK3, CHIA, SPEG, FUOM, NSUN2,
MYSM1, UMPS, DHX38, USP6, USP29, ELOVL2, CASP5, P4HTM, PROC, ULK3, STK32C, USP4, PDE7B, FASTK, SOD1, INMT, CAT, ERAP1, STK32A, CYP2A13, DUS3L, RASL11A, AQR, PXK, NNT,
FXN, PSMB9, NRBP1, ACVR2A, LRRK1, SELENOO, STK4, MAP3K4, PLAU, UBE2QL1, ATR, SRD5A1, STK17B, IDH2, MINDY1, CDADC1, LANCL1, CSNK1G2, CYP4F22, MICAL2, CAPN7, PGAM4, TARS3, CRAT, CMPK2,
PLAAT5, ABHD17A, HPN, PLPP3, RNF152, PIP4P2, MT-ND2, DGKI, PRMT3, ADAMTS4, POLRMT, ACYP1, HDAC2, POFUT2, CDK13, IL18R1, BCAT1, ME1, DGUOK, BIRC6, ADH6, PFKFB3, JOSD2, RNF186, MAP4K3,
CILK1, MMP24, G6PC2, CHIT1, STAMBP, GPD2, SHMT2, USP53, OTUD4, SULT1C3, DHX58, CTDSP1, DNMT1, TYMP, PIKFYVE, RNF123, HM13, EXD2, PTPRJ, MYLK3, GGT1, ST14, ATP2B2, CYP2E1, AMDHD1,
HYAL4, AOC1, HNMT, RERGL, ACOT7, INPP5E, KMT2B, UBE2D4, ALAS1, ST3GAL5, LFNG, MAP3K15, TRIM6, MAP4K1, SGMS2, RHBDL2, ERN2, UBE2L6, DDX11, USP17L8, UBE2B, TMTC4, GGPS1, CAPN1, FARSA,
PFKFB1, FUT2, TSSK1B, CDC7, GAMT, AURKA, PTGES3, PDE1A, PRMT9, PRDX6, EXTL3, ST3GAL1, AKR1C1, LCMT2, MARCHF7, CYP46A1, MARK2, DUSP6, CHST6, GUCY1B1, PGAM1, ACAT1, KSR1, TRMT1, NTAN1,
FTO, IRF2BPL, NUDT14, CHKB, DCAF1, CELA1, POLR3A, MCM5, DSE, KDM4E, CCNB1IP1, NRAS, PADI6, PTPN4, PLG, HCCS, USP43, MARCHF8, ALG3, SRD5A2, NQO1, RHBDF1, CA9, CELA2A, AKR1B10,
UBE2D1, RPS6KB2, MDH1, CHD6, PORCN, DHX36, CDC14B, DOHH, PNLIPRP3, TAOK2, NAT9, RFFL, WHR1, PIAS4, CYB561D1, UCKL1, LPIN3, BPNT1, GALT, LIPA, ABCC11, USP10, ALDH1B1, TSSK3, HPR,
MME, PRKX, HAL, CYP51A1, TEC, KDM5D, GRK2, UROD, NEU3, TUT1, CYP1B1, PIGA, HDDC3, PRDX5, SMS, IRAK2, STK36, GTF2B, CDC42, ZDHHC18, ABCC5, PM20D2, PGPEP1L, OTUD3, USP17L28,
BLK, ADHFE1, DHRS9, SENP2, PPIC, DPP8, CYP11B1, GALM, DNASE2, UNG, HDAC9, PKN3, NDST4, DNAJC6, SDHA, ATG4B, KATNAL1, ATP11B, DDX59, NEK10, NME7, SAT2, MMP13, DGAT2, MOCS1,
UBE2L5, ALDH3B1, NAA60, CYP2S1, ERN1, TGM1, GCLC, ABCA3, PDE4B, ACOX2, GNPNAT1, PLOD1, MGAT5, CAMK2G, UBE2C, ATG4D, NOS2, PLAAT4, LATS1, DPP10, PIK3CB, NSD1, TPI1, CES5A, HS3ST4,
AMY2B, GYG2, PDE1B, CASP6, RNF113A, TPO, AMHR2, MMP7, XYLT2, CMPK1, CBS, CDC14C, EPX, CNOT6, ATP1A3, ABHD6, PPM1H, NPR1, MAP2K6, CYB5R4, SI, COP1, RNF169, CLPP, EPHX2,
CYP1A1, HASPIN, CAMKMT, MID2, FAP, ITK, DTD2, DPP9, RNF111, LMTK3, ATP2B3, AS3MT, DDX52, VRK2, TRAF3, AK4, PPIG, PLAT, CKMT1A, ALDH1A3, AGPS, SETD2, USP1, RNF220, NUDT12,
PRKCD, NSD3, USP17L11, USP51, NAT2, GLYATL1B, CDKL1, WARS2, NAALAD2, CAPN12, PPCS, PRSS21, HACD4, MECR, CP, BIRC2, CYB5R2, P4HA3, NUAK1, ASAH2, PGM2, PDP2, UBE2D3, TOP3A, BMP1,
USP17L23, UFSP2, LACC1, DTX4, PGGHG, RDH13, G6PC3, MUSK, PTPRD, CAPN10, KDSR, PPP3CC, DYRK4, GSTM4, PGLS, DQX1, RNF114, ROR1, MVK, ACVRL1, PDIA4, PISD, DNASE2B, EBP, ANKK1,
STK3, MT-CO3, PPM1M, CTPS2, GLYAT, TRIM40, SETDB1, TMTC3, ACVR1B, URAD, BRAF, MAPKAPK2, CARNMT1, HIPK2, CASP2, ENTPD7, GPX2, MAN2A2, HSD17B10, PPM1A, CNOT4, FAAH2, SIRT6, KLK12, FAHD1,
MTFMT, UBE2N, USP11, ALDH6A1, IP6K3, DDX3X, CAMK2A, ATP8B1, ABCB6, TMPRSS2, MTMR8, NMNAT1, CSAD, CRPPA, MTMR7, CKMT2, DUSP29, TPSB2, CHD7, SSH1, PYGB, PLCD4, TRIM36, MOGAT2, P4HB,
ALDH1A2, CBLB, FLAD1, MYO3A, PITRM1, RDH14, RNF40, MELK, ASCC3, MAST3, PDE8A, PRKACB, PIK3C3, GMPR2, BRIP1, SMG1, NT5C2, TRIM37, ATP8B4, ALPG, XDH, ACOT2, PEX2, LIMK2, CRELD2,
CSNK2A3, TEX14, KATNAL2, C1RL, DHPS, PNPLA3, PRKCQ, CDKN3, NUAK2, ALPI, NARS1, PUS3, DTX3, ADCY3, SIRT7, YME1L1, PIM2, CSGALNACT1, BLM, HSD17B3, MGAT4A, PI4K2A, HMGCS2, CLOCK, HEPHL1,
BUB1B, EYA3, CA4, GALNS, ERAP2, ALG5, RPS6KA4, B4GALT3, CARNS1, KAT6A, PGM1, HPRT1, FAN1, NDST3, LDHA, USP17L3, PRSS27, NAA40, PTPN1, RNF170, MAN2C1, GZMM, FARSB, SGSH, TIGAR,
USP14, ENPEP, ZDHHC1, PSMB10, DHX15, ARIH2, SSU72L3, SULT2B1, ODC1, SETD4, PTPN11, RNF38, GPAT4, TARS2, DDC, TRIM25, MARCHF11, ACER1, DUSP28, RNF216, IKBKB, RNF217, LARS2, ESPL1, MAT2A,
AGPAT2, PSMB5, AKR1D1, ACP4, MALT1, ARK2C, DOLK, IYD, GK3, ACER3, TRIM26, PARP1, ABL2, TRIM24, PAK5, FKBP5, NSDHL, UBE2M, DCP2, TINAGL1, FKBP10, GSTA5, ALOX15, TEK, DCTD,
EPHA7, CDKL2, MAP3K13, OXSM, DYRK1B, NTRK1, OTC, INPP5K, CRYM, ATP10B, ABCC10, IMPDH1, TRIM58, NIM1K, CROT, ACP1, INPP5J, AMZ2, PTPN20, RAB5B, CES1, TRIM63, UGT1A7, G2E3, MID1,
TYRO3, TNK2, ALKBH1, USP48, RPS6KL1, IMPDH2, EEF2K, ACSL5, TRIM56, PHYH, MARK3, SDS, PRPS2, PHPT1, A4GALT, SDHB, IPPK, SGK2, CAMK4, PPM1K, TRMT2B, DDX1, SLC27A6, PCYOX1, PRMT8,
RRM2B, TRIM21, PEAK3, PGC, PGGT1B, PROZ, UBE3C, NDUFV1, TSEN34, PIM3, ABCD4, ALDH3A1, HIBADH, RAB27A, ADCK1, DDX28, GSTK1, PDE11A, DPEP2, PHKG2, PCBD2, PTRH1, RDH12, RNF130, ASMT,
GMDS, HELB, ENPP4, SULT1B1, PRSS51, MTMR3, ACY3, RDH16, RNPEP, USP17L20, TGM2, CDK6, RBKS, PRSS12, RALBP1, NMNAT3, PRDM9, PLCG1, MASTL, CNOT6L, ACO2, GSK3A, ATE1, PDSS2, CNDP2,
TRIM22, MAP3K21

Gene class: Enzymes
